# abnormal bone structure

Organism: Mus musculus
Source: Mouse Genome Informatics, Mammalian Phenotype annotations of single-gene genotypes
Further genes annotated only to more specific terms: 1053

anomaly in the composite material or the layered arrangement of the bony endoskeleton of the body

Genes whose perturbation gives this phenotype (328):
- Lbr: Lbr<em1(IMPC)Tcp>/Lbr<em1(IMPC)Tcp>
- H2bc21: H2bc21<em1(IMPC)Bay>/H2bc21<+>
- Sra1: Sra1<tm1b(EUCOMM)Hmgu>/Sra1<tm1b(EUCOMM)Hmgu>
- Dipk2b: Dipk2b<em1(IMPC)Mbp>/Dipk2b<em1(IMPC)Mbp>
- Krt35 (keratin 35): Krt35<em1(IMPC)Kmpc>/Krt35<em1(IMPC)Kmpc>
- Cers5: Cers5<tm2b(KOMP)Mbp>/Cers5<tm2b(KOMP)Mbp>
- Myh1: Myh1<tm1b(KOMP)Wtsi>/Myh1<tm1b(KOMP)Wtsi>
- Egr2: Egr2<tm1Pch>/Egr2<tm1Pch> PMID:8565822
- Slc44a1: Slc44a1<tm1b(EUCOMM)Hmgu>/Slc44a1<tm1b(EUCOMM)Hmgu>
- Ghrh: Ghrh<tm1b(EUCOMM)Wtsi>/Ghrh<tm1b(EUCOMM)Wtsi>
- Myc: Myc<em1(IMPC)Kmpc>/Myc<+>
- Inpp5d: Inpp5d<tm1Rkh>/Inpp5d<tm1Rkh> PMID:12161749
- Cyp17a1: Cyp17a1<tm1b(EUCOMM)Wtsi>/Cyp17a1<tm1b(EUCOMM)Wtsi>
- Tmem53 (transmembrane protein 53): Tmem53<em1Ikeg>/Tmem53<em1Ikeg> PMID:33824347
- Agpat4: Agpat4<tm1b(KOMP)Wtsi>/Agpat4<tm1b(KOMP)Wtsi>
- Chsy1: Chsy1<tm1Lex>/Chsy1<tm1Lex> PMID:22280990; Chsy1<em1(IMPC)Mbp>/Chsy1<em1(IMPC)Mbp>
- Sun2: Sun2<tm1b(EUCOMM)Hmgu>/Sun2<tm1b(EUCOMM)Hmgu>
- Arl2bp: Arl2bp<em1(IMPC)J>/Arl2bp<em1(IMPC)J>
- Nisch: Nisch<tm1b(EUCOMM)Hmgu>/Nisch<tm1b(EUCOMM)Hmgu>; Nisch<tm1b(EUCOMM)Hmgu>/Nisch<+>
- Penk: Penk<tm1(KOMP)Mbp>/Penk<tm1(KOMP)Mbp>
- Pfkfb3: Pfkfb3<tm1b(EUCOMM)Wtsi>/Pfkfb3<+>
- Jdp2: Jdp2<tm1Aki>/Jdp2<tm1Aki> PMID:23200825
- Dusp16: Dusp16<em1(IMPC)Tcp>/Dusp16<em1(IMPC)Tcp>
- Atp8b4: Atp8b4<em1(IMPC)Bay>/Atp8b4<em1(IMPC)Bay>
- Il6st: Il6st<tm1Thir>/Il6st<tm1Thir> PMID:16679075
- Pgap4 (post-GPI attachment to proteins GalNAc transferase 4): Pgap4<em1Osbir>/Pgap4<em1Osbir> PMID:35151686
- Adnp2: Adnp2<em3(IMPC)Tcp>/Adnp2<em3(IMPC)Tcp>
- Stim1: Stim1<tm3Ics>/Stim1<+> PMID:30576443
- Ier5l: Ier5l<em1(IMPC)J>/Ier5l<em1(IMPC)J>
- Cyb561: Cyb561<tm1a(EUCOMM)Wtsi>/Cyb561<tm1a(EUCOMM)Wtsi>; Cyb561<tm1b(EUCOMM)Wtsi>/Cyb561<tm1b(EUCOMM)Wtsi>
- Sdsl: Sdsl<tm1b(EUCOMM)Hmgu>/Sdsl<tm1b(EUCOMM)Hmgu>
- Rnf10: Rnf10<em1(IMPC)J>/Rnf10<em1(IMPC)J>
- Ube2j2: Ube2j2<em1(IMPC)Rbrc>/Ube2j2<em1(IMPC)Rbrc>
- Tpgs2: Tpgs2<tm1.1(KOMP)Vlcg>/Tpgs2<tm1.1(KOMP)Vlcg>
- Tm4sf4: Tm4sf4<tm1.1(KOMP)Vlcg>/Tm4sf4<tm1.1(KOMP)Vlcg>
- m2.8.6Djba: m2.8.6Djba/m2.8.6Djba<+> PMID:14499351
- Minar2 (membrane integral NOTCH2 associated receptor 2): Minar2<tm1b(KOMP)Wtsi>/Minar2<tm1b(KOMP)Wtsi>
- Gcgr: Gcgr<tm1.1(KOMP)Vlcg>/Gcgr<tm1.1(KOMP)Vlcg>
- Dym: Dym<em1(IMPC)Tcp>/Dym<em1(IMPC)Tcp>
- Dnajb14 (DnaJ heat shock protein family (Hsp40) member B14): Dnajb14<em1(IMPC)J>/Dnajb14<+>
- Tmem273: Tmem273<em1(IMPC)Ccpcz>/Tmem273<em1(IMPC)Ccpcz>
- Vkorc1l1: Vkorc1l1<em1(IMPC)J>/Vkorc1l1<em1(IMPC)J>
- Gmds: Gmds<tm1a(KOMP)Wtsi>/Gmds<tm1a(KOMP)Wtsi>
- Tmem163: Tmem163<em1(IMPC)Kmpc>/Tmem163<em1(IMPC)Kmpc>
- Clcnkb: Clcnkb<em1(IMPC)Mbp>/Clcnkb<em1(IMPC)Mbp>
- Mrap2: Mrap2<tm1a(EUCOMM)Wtsi>/Mrap2<tm1a(EUCOMM)Wtsi>
- Kdm3a: Kdm3a<em1(IMPC)Mbp>/Kdm3a<em1(IMPC)Mbp>
- Stag3: Stag3<tm1e.1(KOMP)Wtsi>/Stag3<tm1e.1(KOMP)Wtsi>
- Fbn2: Fbn2<em1(IMPC)Rbrc>/Fbn2<em1(IMPC)Rbrc>
- Ncald: Ncald<tm1.1(KOMP)Vlcg>/Ncald<tm1.1(KOMP)Vlcg>
- Sgta: Sgta<tm1b(KOMP)Mbp>/Sgta<tm1b(KOMP)Mbp>
- Bscl2: Bscl2<tm1b(EUCOMM)Hmgu>/Bscl2<tm1b(EUCOMM)Hmgu>
- Akr7a5: Akr7a5<tm1b(EUCOMM)Hmgu>/Akr7a5<+>
- Tubgcp2: Tubgcp2<em1(IMPC)Bay>/Tubgcp2<+>
- Bmpr1b (bone morphogenetic protein receptor, type 1B): Bmpr1b<em1(IMPC)Mbp>/Bmpr1b<em1(IMPC)Mbp>
- Large1: Large1<myd>/Large1<myd>
- Bbs5: Bbs5<tm1b(EUCOMM)Wtsi>/Bbs5<tm1b(EUCOMM)Wtsi>
- Plppr5: Plppr5<em1(IMPC)Ccpcz>/Plppr5<em1(IMPC)Ccpcz>
- Hectd3: Hectd3<tm1(NCOM)Cmhd>/Hectd3<tm1(NCOM)Cmhd>
- Ankrd9: Ankrd9<tm1(KOMP)Wtsi>/Ankrd9<tm1(KOMP)Wtsi>
- Brms1l: Brms1l<em1(IMPC)J>/Brms1l<em1(IMPC)J>
- Crtap: Crtap<tm1Brle>/Crtap<tm1Brle> PMID:17055431
- Zmpste24: Zmpste24<tm1Sgy>/Zmpste24<tm1Sgy> PMID:12235369
- Fgl1: Fgl1<tm1a(EUCOMM)Hmgu>/Fgl1<tm1a(EUCOMM)Hmgu>
- Id4: Id4<tm1Fsky>/Id4<tm1Fsky> PMID:20628571
- Clpp: Clpp<tm1a(EUCOMM)Wtsi>/Clpp<tm1a(EUCOMM)Wtsi>
- Phf20l1: Phf20l1<em1(IMPC)Tcp>/Phf20l1<em1(IMPC)Tcp>
- Npr3: Npr3<kylb>/Npr3<kylb> PMID:27959934
- Satb1: Satb1<tm1b(EUCOMM)Hmgu>/Satb1<+>
- Safb2 (scaffold attachment factor B2): Safb2<em1(IMPC)J>/Safb2<em1(IMPC)J>
- Mep1a: Mep1a<tm1a(KOMP)Wtsi>/Mep1a<tm1a(KOMP)Wtsi>
- Lepr: Lepr<tm1b(EUCOMM)Wtsi>/Lepr<tm1b(EUCOMM)Wtsi>
- Uhrf2: Uhrf2<tm1b(EUCOMM)Wtsi>/Uhrf2<tm1b(EUCOMM)Wtsi>
- Smoc2: Smoc2<tm1.1(KOMP)Vlcg>/Smoc2<tm1.1(KOMP)Vlcg>
- Sox4 (SRY (sex determining region Y)-box 4): Sox4<em1(IMPC)Mbp>/Sox4<+>
- Xkr4: Xkr4<em1(IMPC)J>/Xkr4<em1(IMPC)J>
- Il10: Il10<tm1Cgn>/Il10<tm1Cgn> PMID:15362035
- Tnfsf11: Tnfsf11<tm1(TNFSF11)Kost>/Tnfsf11<tm1(TNFSF11)Kost> PMID:19016581
- Cep19: Cep19<tm1b(EUCOMM)Hmgu>/Cep19<tm1b(EUCOMM)Hmgu>
- Ids: Ids<tm1Eto>/Ids<tm1Eto> PMID:22704483
- Dennd5b: Dennd5b<em1(IMPC)Tcp>/Dennd5b<em1(IMPC)Tcp>
- Arhgap17: Arhgap17<tm1b(EUCOMM)Wtsi>/Arhgap17<tm1b(EUCOMM)Wtsi>
- Phrf1: Phrf1<em1(IMPC)Tcp>/Phrf1<em1(IMPC)Tcp>
- Tlr4: Tlr4<Lps-d>/Tlr4<Lps-d> PMID:15208271
- Mrm3 (mitochondrial rRNA methyltransferase 3): Mrm3<tm1.1(KOMP)Vlcg>/Mrm3<+>
- Ikzf5: Ikzf5<tm1(KOMP)Wtsi>/Ikzf5<tm1(KOMP)Wtsi>
- Phex: Phex<Hpr>/Y PMID:22161748; Phex<Hpr>/Phex<+> PMID:22161748
- Pias2: Pias2<tm1a(KOMP)Wtsi>/Pias2<tm1a(KOMP)Wtsi>
- Kbtbd7: Kbtbd7<tm1.1(KOMP)Vlcg>/Kbtbd7<tm1.1(KOMP)Vlcg>
- Wwc2: Wwc2<em1(IMPC)Bay>/Wwc2<+>
- Kiss1r: Kiss1r<tm1.1(KOMP)Vlcg>/Kiss1r<tm1.1(KOMP)Vlcg>
- Gal3st1: Gal3st1<em1(IMPC)Rbrc>/Gal3st1<em1(IMPC)Rbrc>
- Cpeb4: Cpeb4<tm1a(EUCOMM)Wtsi>/Cpeb4<+>
- Cbarp: Cbarp<tm2e.1(EUCOMM)Hmgu>/Cbarp<tm2e.1(EUCOMM)Hmgu>
- Slc38a3: Slc38a3<em1(IMPC)Bay>/Slc38a3<+>
- Pkp4: Pkp4<tm1b(EUCOMM)Wtsi>/Pkp4<tm1b(EUCOMM)Wtsi>
- Emx1: Emx1<tm1.1(KOMP)Vlcg>/Emx1<tm1.1(KOMP)Vlcg>
- Irs1: Irs1<Sml>/Irs1<Sml> PMID:20032200
- Hif1an: Hif1an<em1(IMPC)Mbp>/Hif1an<em1(IMPC)Mbp>
- Ppp5c: Ppp5c<tm1a(EUCOMM)Wtsi>/Ppp5c<tm1a(EUCOMM)Wtsi>
- Pth: Pth<tm1Dgo>/Pth<tm1Dgo> PMID:11994406
- Ccn3: Ccn3<tm1Cabo>/Ccn3<+> PMID:18289368; Ccn3<tm1Cabo>/Ccn3<tm1Cabo> PMID:18289368
- Gnl1: Gnl1<em1(IMPC)Tcp>/Gnl1<em1(IMPC)Tcp>
- Lmna: Lmna<tm1Lgf>/Lmna<+> PMID:16862216; Lmna<tm1.1Otin>/Lmna<tm1.1Otin> PMID:22030750
- Chd2: Chd2<tm1b(EUCOMM)Hmgu>/Chd2<tm1b(EUCOMM)Hmgu>
- Ptpn2: Ptpn2<tm1Mtr>/Ptpn2<tm1Mtr> PMID:22590589
- Thra: Thra<tm2Jas>/Thra<tm2Jas> PMID:17327419; Thra<tm1Syc>/Thra<+> PMID:16051666; Thra<tm1b(EUCOMM)Wtsi>/Thra<+>
- Atp6v0b (ATPase, H+ transporting, lysosomal V0 subunit B): Atp6v0b<em1(IMPC)J>/Atp6v0b<+>
- Aurka: Aurka<tm1b(EUCOMM)Hmgu>/Aurka<+>
- Pitpnm3: Pitpnm3<em1(IMPC)Bay>/Pitpnm3<em1(IMPC)Bay>
- Col2a1: Col2a1<Lpk>/Col2a1<+> PMID:22028304
- Lurap1: Lurap1<em1(IMPC)J>/Lurap1<em1(IMPC)J>
- Cd47: Cd47<tm1Fpl>/Cd47<tm1Fpl> PMID:19276363
- Mos: Mos<tm1.1(KOMP)Vlcg>/Mos<tm1.1(KOMP)Vlcg>
- Nos2: Nos2<tm1Lau>/Nos2<tm1Lau> PMID:12054156
- Fancl: Fancl<tm1b(EUCOMM)Hmgu>/Fancl<tm1b(EUCOMM)Hmgu>
- Lrrc4b: Lrrc4b<em1(IMPC)J>/Lrrc4b<em1(IMPC)J>
- Rela: Rela<tm2.1Gho>/Rela<tm2.1Gho> PMID:20713516
- Klk14: Klk14<tm1.1(KOMP)Vlcg>/Klk14<tm1.1(KOMP)Vlcg>
- Grm3: Grm3<tm1b(KOMP)Wtsi>/Grm3<tm1b(KOMP)Wtsi>
- Trex1: Trex1<em1(IMPC)Ccpcz>/Trex1<+>
- Dnase1l2: Dnase1l2<tm1(KOMP)Wtsi>/Dnase1l2<tm1(KOMP)Wtsi>; Dnase1l2<tm1.1(KOMP)Wtsi>/Dnase1l2<tm1.1(KOMP)Wtsi>
- Dmp1: Dmp1<tm1.1(KOMP)Vlcg>/Dmp1<tm1.1(KOMP)Vlcg>
- Pthlh: Pthlh<tm1Hmk>/Pthlh<tm1Hmk> PMID:11994406
- Nek1: Nek1<em1(IMPC)Bay>/Nek1<em1(IMPC)Bay>
- Tsks: Tsks<em1(IMPC)Wtsi>/Tsks<em1(IMPC)Wtsi>
- Xbp1: Xbp1<tm1a(EUCOMM)Wtsi>/Xbp1<+>
- Col12a1: Col12a1<tm1Debi>/Col12a1<tm1Debi> PMID:21670218
- Postn: Postn<tm1.1(KOMP)Vlcg>/Postn<tm1.1(KOMP)Vlcg>
- Tram1: Tram1<em1(IMPC)J>/Tram1<em1(IMPC)J>
- Eif4g2: Eif4g2<tm1b(KOMP)Wtsi>/Eif4g2<+>
- Nnat: Nnat<em1(IMPC)Mbp>/Nnat<em1(IMPC)Mbp>
- Tnfrsf11b: Tnfrsf11b<tm1Khs>/Tnfrsf11b<tm1Khs> PMID:16564235; Tnfrsf11b<tm1Eac>/Tnfrsf11b<tm1Eac> PMID:11160187; Tnfrsf11b<em1(IMPC)Mbp>/Tnfrsf11b<em1(IMPC)Mbp>
- Foxk2: Foxk2<em1(IMPC)J>/Foxk2<em1(IMPC)J>
- Src: Src<tm1Sor>/Src<tm1Sor> PMID:1997203
- Satb2: Satb2<tm1Rug>/Satb2<tm1Rug> PMID:16751105
- Fam20c: Fam20c<tm1Lex>/Fam20c<tm1Lex> PMID:22732358
- Ebf1: Ebf1<tm1Rug>/Ebf1<tm1Rug> PMID:19130908
- Fgfr3: Fgfr3<tm2Schl>/Fgfr3<tm2Schl> PMID:17360456
- Slc12a1: Slc12a1<urehr3>/Slc12a1<urehr3> PMID:20219826
- Nabp2: Nabp2<tm1.2Nfel>/Nabp2<tm1.2Nfel> PMID:22940690
- Elk4: Elk4<tm1a(EUCOMM)Wtsi>/Elk4<tm1a(EUCOMM)Wtsi>
- Pcif1: Pcif1<em1(IMPC)Bay>/Pcif1<em1(IMPC)Bay>
- Apoe: Apoe<tm1Unc>/Apoe<tm1Unc> PMID:15647822
- Trappc2l: Trappc2l<em1(IMPC)Mbp>/Trappc2l<em1(IMPC)Mbp>
- Rab28: Rab28<em1(IMPC)J>/Rab28<em1(IMPC)J>
- Tex2: Tex2<tm1.1(KOMP)Vlcg>/Tex2<tm1.1(KOMP)Vlcg>
- Mpzl3 (myelin protein zero-like 3): Mpzl3<rc>/Mpzl3<rc> PMID:15482472
- Prdm14: Prdm14<tm1a(EUCOMM)Wtsi>/Prdm14<tm1a(EUCOMM)Wtsi>; Prdm14<tm1b(EUCOMM)Wtsi>/Prdm14<tm1b(EUCOMM)Wtsi>; Prdm14<em1(IMPC)Bay>/Prdm14<em1(IMPC)Bay>
- Ric1: Ric1<tm1a(EUCOMM)Hmgu>/Ric1<tm1a(EUCOMM)Hmgu>
- Esrra: Esrra<tm1Vgi>/Esrra<tm1Vgi> PMID:20519122
- Odad3 (outer dynein arm docking complex subunit 3): Odad3<tm1b(EUCOMM)Hmgu>/Odad3<+>
- Gh (growth hormone): Gh<tm1.1(KOMP)Vlcg>/Gh<tm1.1(KOMP)Vlcg>
- Il20ra: Il20ra<tm1.1Misc>/Il20ra<tm1.1Misc> PMID:21844205
- Rab3ip: Rab3ip<tm1.1(KOMP)Vlcg>/Rab3ip<tm1.1(KOMP)Vlcg>
- Mas1: Mas1<tm1.1(KOMP)Vlcg>/Mas1<tm1.1(KOMP)Vlcg>
- Camsap3 (calmodulin regulated spectrin-associated protein family, member 3): Camsap3<tm1a(EUCOMM)Wtsi>/Camsap3<tm1a(EUCOMM)Wtsi>
- Cfap300: Cfap300<em1(IMPC)Bay>/Cfap300<+>
- Bcl11b: Bcl11b<tm1.1(KOMP)Vlcg>/Bcl11b<+>
- Rsbn1: Rsbn1<tm1b(EUCOMM)Wtsi>/Rsbn1<+>
- Klhl9: Klhl9<em1(IMPC)J>/Klhl9<em1(IMPC)J>
- Nog: Nog<em1(IMPC)Mbp>/Nog<+>
- Tmem132a: Tmem132a<tm1b(KOMP)Wtsi>/Tmem132a<+>
- Cramp1: Cramp1<em1(IMPC)Bay>/Cramp1<+>
- Nbr1: Nbr1<tm1Whca>/Nbr1<tm1Whca> PMID:20616007
- Pepd: Pepd<tm1a(KOMP)Wtsi>/Pepd<tm1a(KOMP)Wtsi>
- Gspt2: Gspt2<tm1.1(KOMP)Vlcg>/Gspt2<tm1.1(KOMP)Vlcg>
- Lce1f: Lce1f<tm1b(KOMP)Wtsi>/Lce1f<tm1b(KOMP)Wtsi>
- Cnih2: Cnih2<tm1b(KOMP)Wtsi>/Cnih2<tm1b(KOMP)Wtsi>
- Dmd: Dmd<em1(IMPC)Hmgu>/Dmd<em1(IMPC)Hmgu>; Dmd<em1(IMPC)Hmgu>/Y
- Wdr45: Wdr45<em1(IMPC)J>/Y
- Tanc2: Tanc2<em1(IMPC)Hmgu>/Tanc2<em1(IMPC)Hmgu>
- Spata22: Spata22<tm1b(KOMP)Wtsi>/Spata22<tm1b(KOMP)Wtsi>
- Vwce: Vwce<em1(IMPC)Bay>/Vwce<em1(IMPC)Bay>
- Ppp2r2a: Ppp2r2a<tm1b(KOMP)Wtsi>/Ppp2r2a<+>
- Ebf2 (early B cell factor 2): Ebf2<tm1.1Ggc>/Ebf2<tm1.1Ggc> PMID:16326388
- Syn3: Syn3<tm1.1(KOMP)Vlcg>/Syn3<tm1.1(KOMP)Vlcg>
- Bicral: Bicral<em1(IMPC)J>/Bicral<em1(IMPC)J>
- Txndc11: Txndc11<em1(IMPC)J>/Txndc11<em1(IMPC)J>
- Slc51b: Slc51b<em1(IMPC)Mbp>/Slc51b<em1(IMPC)Mbp>
- Nrxn1: Nrxn1<tm1b(KOMP)Wtsi>/Nrxn1<tm1b(KOMP)Wtsi>
- Bptf: Bptf<em1(IMPC)Bay>/Bptf<+>
- Acp2: Acp2<tm1a(EUCOMM)Wtsi>/Acp2<tm1a(EUCOMM)Wtsi>
- Pparg: Pparg<tm1.1Auw>/Pparg<tm1.1Auw> PMID:19117549
- Tmod2: Tmod2<tm1b(KOMP)Wtsi>/Tmod2<tm1b(KOMP)Wtsi>
- Fgf23: Fgf23<tm1Sliu>/Fgf23<tm1Sliu> PMID:16449303
- Nr2f6: Nr2f6<em1(IMPC)H>/Nr2f6<em1(IMPC)H>
- Phospho1: Phospho1<m1Jlm>/Phospho1<m1Jlm> PMID:20684022
- Steap2: Steap2<tm1b(EUCOMM)Hmgu>/Steap2<tm1b(EUCOMM)Hmgu>
- Fig4: Fig4<plt1>/Fig4<plt1> PMID:23623387
- Errfi1: Errfi1<tm1Kln>/Errfi1<tm1Kln> PMID:16648858
- Cyp27b1: Cyp27b1<tm1b(EUCOMM)Hmgu>/Cyp27b1<tm1b(EUCOMM)Hmgu>
- Elovl5 (ELOVL fatty acid elongase 5): Elovl5<em1(IMPC)Tcp>/Elovl5<em1(IMPC)Tcp>
- Ctsk: Ctsk<tm1Psa>/Ctsk<tm1Psa> PMID:9811821; Ctsk<tm1Mbs>/Ctsk<tm1Mbs> PMID:16753017
- Marchf9: Marchf9<tm1a(EUCOMM)Wtsi>/Marchf9<tm1a(EUCOMM)Wtsi>
- Hyal4: Hyal4<tm2b(EUCOMM)Wtsi>/Hyal4<tm2b(EUCOMM)Wtsi>
- Ankrd11: Ankrd11<Yod>/Ankrd11<+> PMID:17986521
- Fzd9: Fzd9<tm1Lex>/Fzd9<tm1Lex>
- Rbpms2: Rbpms2<em1(IMPC)J>/Rbpms2<em1(IMPC)J>
- Kdelr2: Kdelr2<em1(IMPC)Bay>/Kdelr2<+>
- Gdf5 (growth differentiation factor 5): Gdf5<em1(IMPC)H>/Gdf5<em1(IMPC)H>; Gdf5<em1(IMPC)Bay>/Gdf5<em1(IMPC)Bay>
- Kl: Kl<kl>/Kl<kl> PMID:9363890
- Myo3b: Myo3b<tm1b(EUCOMM)Hmgu>/Myo3b<tm1b(EUCOMM)Hmgu>
- Tmco6: Tmco6<tm1.1(KOMP)Vlcg>/Tmco6<tm1.1(KOMP)Vlcg>
- Arf2: Arf2<tm1.1(KOMP)Wtsi>/Arf2<tm1.1(KOMP)Wtsi>
- Tnfrsf11a: Tnfrsf11a<tm1.1Sral>/Tnfrsf11a<tm1.1Sral> PMID:33724536; Tnfrsf11a<tm1.1Sral>/Tnfrsf11a<+> PMID:33724536
- Cpne7 (copine VII): Cpne7<em1(IMPC)Mbp>/Cpne7<em1(IMPC)Mbp>
- Gnao1: Gnao1<tm1b(EUCOMM)Hmgu>/Gnao1<+>
- Mgrn1: Mgrn1<em1(IMPC)Tcp>/Mgrn1<em1(IMPC)Tcp>
- Anapc7: Anapc7<em1(IMPC)J>/Anapc7<em1(IMPC)J>
- Dpp8: Dpp8<em1(IMPC)J>/Dpp8<em1(IMPC)J>
- Slc9d1: Tmco3<tm1b(KOMP)Wtsi>/Tmco3<tm1b(KOMP)Wtsi>
- Plag1: Plag1<em1(IMPC)Hmgu>/Plag1<em1(IMPC)Hmgu>
- Glg1: Glg1<tm1Brle>/Glg1<tm1Brle> PMID:20530870
- Cog6: Cog6<tm1a(EUCOMM)Wtsi>/Cog6<tm1a(EUCOMM)Wtsi>
- Sqstm1: Sqstm1<tm1.1Sral>/Sqstm1<tm1.1Sral> PMID:21515589; Sqstm1<tm1.1Sral>/Sqstm1<+> PMID:21515589; Sqstm1<tm1Keta>/Sqstm1<tm1Keta> PMID:29555685
- Xylt1: Xylt1<npo>/Xylt1<npo> PMID:24161523
- Sncb: Sncb<tm1b(EUCOMM)Hmgu>/Sncb<tm1b(EUCOMM)Hmgu>
- Csf1r: Csf1r<tm1Ers>/Csf1r<tm1Ers> PMID:11756160
- Ank: Ank<tm1.1Ejr>/Ank<tm1.1Ejr> PMID:19257826
- Adamts4 (ADAM metallopeptidase with thrombospondin type 1 motif 4): Adamts4<tm1b(EUCOMM)Hmgu>/Adamts4<tm1b(EUCOMM)Hmgu>
- Serpinb9: Serpinb9<em1(IMPC)Ccpcz>/Serpinb9<em1(IMPC)Ccpcz>
- Thrb: Thrb<tm1Olc>/Thrb<tm1Olc> PMID:17327419
- Kash5: Kash5<em1(IMPC)J>/Kash5<em1(IMPC)J>
- Cyp2c38: Cyp2c38<em1(IMPC)Bay>/Cyp2c38<+>
- Ube4a (ubiquitination factor E4A): Ube4a<em1(IMPC)Tcp>/Ube4a<em1(IMPC)Tcp>
- Umod: Umod<urehr4>/Umod<urehr4> PMID:19692485
- Pyy (peptide YY): Pyy<tm1(cre)Hhzg>/Pyy<tm1(cre)Hhzg> PMID:22792209
- Scn3b: Scn3b<tm1a(KOMP)Wtsi>/Scn3b<tm1a(KOMP)Wtsi>
- Gulp1: Gulp1<em1(IMPC)J>/Gulp1<em1(IMPC)J>
- Tnks: Tnks<em1(IMPC)Hmgu>/Tnks<em1(IMPC)Hmgu>
- Selenot: Selenot<em1(IMPC)Mbp>/Selenot<em1(IMPC)Mbp>
- Golph3: Golph3<em1(IMPC)Tcp>/Golph3<em1(IMPC)Tcp>
- M6.5.5Djba: M6.5.5Djba/M6.5.5Djba<+> PMID:14499351
- Grin2d: Grin2d<tm1a(EUCOMM)Wtsi>/Grin2d<tm1a(EUCOMM)Wtsi>
- Tspan13: Tspan13<em1(IMPC)Kmpc>/Tspan13<em1(IMPC)Kmpc>
- Zbtb48: Zbtb48<em1(IMPC)Mbp>/Zbtb48<em1(IMPC)Mbp>
- Fhip2a: Fhip2a<em1(IMPC)J>/Fhip2a<em1(IMPC)J>
- Ajap1: Ajap1<tm1b(EUCOMM)Hmgu>/Ajap1<tm1b(EUCOMM)Hmgu>
- 2810408A11Rik: 2810408A11Rik<tm1a(EUCOMM)Wtsi>/2810408A11Rik<tm1a(EUCOMM)Wtsi>
- Usp38: Usp38<tm1b(EUCOMM)Hmgu>/Usp38<tm1b(EUCOMM)Hmgu>
- Ppil3: Ppil3<tm1b(EUCOMM)Wtsi>/Ppil3<tm1b(EUCOMM)Wtsi>
- Cyp2u1: Cyp2u1<tm1b(EUCOMM)Wtsi>/Cyp2u1<tm1b(EUCOMM)Wtsi>
- Col1a1: Col1a1<em1Nju>/Col1a1<+> PMID:31369917
- Nmnat1: Nmnat1<tm1a(EUCOMM)Wtsi>/Nmnat1<+>
- Dhx40: Dhx40<tm1(NCOM)Cmhd>/Dhx40<tm1(NCOM)Cmhd>
- Hspg2: Hspg2<tm1Rdgr>/Hspg2<tm1Rdgr> PMID:17213231
- Kdg4: Mrps36<em1(IMPC)Bay>/Mrps36<+>
- Esr1: Esr1<tm1.1Lja>/Esr1<+> PMID:16234973; Esr1<tm1.1Lja>/Esr1<tm1.1Mma> PMID:16234973
- Pals2: Pals2<em1(IMPC)Rbrc>/Pals2<em1(IMPC)Rbrc>
- Scaf11: Scaf11<em1(IMPC)Wtsi>/Scaf11<em1(IMPC)Wtsi>
- Fgf20: Fgf20<em1(IMPC)Ccpcz>/Fgf20<em1(IMPC)Ccpcz>
- Cd36: Cd36<em1(IMPC)Mbp>/Cd36<em1(IMPC)Mbp>
- Itch: Itch<tm1b(EUCOMM)Hmgu>/Itch<tm1b(EUCOMM)Hmgu>
- Runx2 (runt related transcription factor 2): Runx2<em1(IMPC)Rbrc>/Runx2<+>
- Sh3bp2: Sh3bp2<tm1Bjro>/Sh3bp2<tm1Bjro> PMID:17218256; Sh3bp2<tm1Bjro>/Sh3bp2<+> PMID:17218256
- Ppm1a: Ppm1a<tm1b(EUCOMM)Hmgu>/Ppm1a<tm1b(EUCOMM)Hmgu>
- Raver1: Raver1<em1(IMPC)Hmgu>/Raver1<em1(IMPC)Hmgu>
- Arhgap10: Arhgap10<em1(IMPC)Tcp>/Arhgap10<em1(IMPC)Tcp>
- Ppp1r9b: Ppp1r9b<tm1.1(KOMP)Vlcg>/Ppp1r9b<tm1.1(KOMP)Vlcg>
- Npepps: Npepps<em1(IMPC)Hmgu>/Npepps<em1(IMPC)Hmgu>
- Trpv5: Trpv5<tm1Bind>/Trpv5<tm1Bind> PMID:14679186; Trpv5<Hcalc1>/Trpv5<Hcalc1> PMID:23383183
- Glb1l3: Glb1l3<em1(IMPC)Bay>/Glb1l3<em1(IMPC)Bay>
- Htr3b: Htr3b<tm1.1(KOMP)Vlcg>/Htr3b<tm1.1(KOMP)Vlcg>
- Nhlh2: Nhlh2<tm1b(KOMP)Mbp>/Nhlh2<tm1b(KOMP)Mbp>
- Mysm1: Mysm1<tm1a(KOMP)Wtsi>/Mysm1<tm1a(KOMP)Wtsi>
- Prdm5: Prdm5<Gt(AV0702)Wtsi>/Prdm5<Gt(AV0702)Wtsi> PMID:22589746
- Septin5: Septin5<tm1b(EUCOMM)Hmgu>/Septin5<+>
- Kctd7: Kctd7<em2(IMPC)Bay>/Kctd7<em2(IMPC)Bay>
- Slc38a10: Slc38a10<tm1a(EUCOMM)Wtsi>/Slc38a10<tm1a(EUCOMM)Wtsi>
- Pcolce: Pcolce<tm1Dgr>/Pcolce<tm1Dgr> PMID:16354695
- Duoxa2: Duoxa2<tm1b(KOMP)Wtsi>/Duoxa2<tm1b(KOMP)Wtsi>
- Pdxp: Pdxp<em1(IMPC)J>/Pdxp<em1(IMPC)J>
- Dynlrb1: Dynlrb1<tm1a(EUCOMM)Wtsi>/Dynlrb1<+>
- Rer1 (retention in endoplasmic reticulum sorting receptor 1): Rer1<tm1.1(KOMP)Vlcg>/Rer1<+>
- Csnk2a2: Csnk2a2<em1(IMPC)Mbp>/Csnk2a2<em1(IMPC)Mbp>
- Pfdn2: Pfdn2<em1(IMPC)Bay>/Pfdn2<+>
- Tent5a: Tent5a<em1(IMPC)Ccpcz>/Tent5a<em1(IMPC)Ccpcz>
- Tmem256: Tmem256<tm1.1(KOMP)Vlcg>/Tmem256<tm1.1(KOMP)Vlcg>
- Arhgef28: Arhgef28<tm1b(EUCOMM)Wtsi>/Arhgef28<tm1b(EUCOMM)Wtsi>
- Ptp4a1: Ptp4a1<em2(IMPC)Tcp>/Ptp4a1<em2(IMPC)Tcp>
- Hbs1l: Hbs1l<tm1a(KOMP)Wtsi>/Hbs1l<tm1a(KOMP)Wtsi>
- Rab24: Rab24<tm1.1(KOMP)Wtsi>/Rab24<tm1.1(KOMP)Wtsi>
- Mmaa: Mmaa<em1(IMPC)J>/Mmaa<em1(IMPC)J>
- Aak1: Aak1<tm1b(EUCOMM)Hmgu>/Aak1<tm1b(EUCOMM)Hmgu>
- Mapkapk2: Mapkapk2<tm1b(EUCOMM)Hmgu>/Mapkapk2<tm1b(EUCOMM)Hmgu>
- m10.6.6Djba: m10.6.6Djba/m10.6.6Djba PMID:14499351
- Dnmt3a: Dnmt3a<tm1b(KOMP)Wtsi>/Dnmt3a<+>
- Stk35: Stk35<em1(IMPC)J>/Stk35<em1(IMPC)J>
- Dcn: Dcn<tm1Ioz>/Dcn<tm1Ioz> PMID:12102052
- Tmem64: Tmem64<Gt(SYA242)Byg>/Tmem64<Gt(SYA242)Byg> PMID:23395171
- Bach2: Bach2<tm1a(EUCOMM)Wtsi>/Bach2<tm1a(EUCOMM)Wtsi>
- Lrp5: Lrp5<tm1Grw>/Lrp5<tm1Grw> PMID:16293698; Lrp5<Gt(OST164883)Lex>/Lrp5<Gt(OST164883)Lex> PMID:17147489
- Frzb: Frzb<tm1.1Fplu>/Frzb<tm1.1Fplu> PMID:18050203
- Pcyox1l: Pcyox1l<em1(IMPC)J>/Pcyox1l<em1(IMPC)J>
- Slc39a13: Slc39a13<tm1Thir>/Slc39a13<tm1Thir> PMID:18985159
- Snx10: Snx10<tm1a(EUCOMM)Raba>/Snx10<tm1a(EUCOMM)Raba> PMID:25811986
- Mrps35 (mitochondrial ribosomal protein S35): Mrps35<tm1a(EUCOMM)Wtsi>/Mrps35<+>
- Fndc3a: Fndc3a<em1(IMPC)Tcp>/Fndc3a<em1(IMPC)Tcp>
- Strbp: Strbp<em1(IMPC)Hmgu>/Strbp<em1(IMPC)Hmgu>
- Cux1 (cut-like homeobox 1): Cux1<tm1Rhsc>/Cux1<tm1Rhsc> PMID:11739170
- Tafa3: Tafa3<em1(IMPC)Mbp>/Tafa3<em1(IMPC)Mbp>
- 917M: 917M/917M<+> PMID:15883645
- 4930524B15Rik (RIKEN cDNA 4930524B15 gene): 4930524B15Rik<em1(IMPC)Mbp>/4930524B15Rik<em1(IMPC)Mbp>
- Trip13: Trip13<tm1.1(KOMP)Vlcg>/Trip13<tm1.1(KOMP)Vlcg>
- Chrna7: Chrna7<tm1b(EUCOMM)Hmgu>/Chrna7<tm1b(EUCOMM)Hmgu>
- Spred1: Spred1<em1(IMPC)Ccpcz>/Spred1<em1(IMPC)Ccpcz>
- Atxn7: Atxn7<em1(IMPC)Bay>/Atxn7<em1(IMPC)Bay>
- Mmp2 (matrix metallopeptidase 2): Mmp2<em1(IMPC)Mbp>/Mmp2<em1(IMPC)Mbp>
- Fbf1: Fbf1<tm1a(EUCOMM)Wtsi>/Fbf1<tm1a(EUCOMM)Wtsi>
- Cnksr2: Cnksr2<em1(IMPC)J>/Cnksr2<em1(IMPC)J>
- Ptp4a2: Ptp4a2<em1(IMPC)Tcp>/Ptp4a2<em1(IMPC)Tcp>
- Mcam: Mcam<tm1.1(KOMP)Wtsi>/Mcam<tm1.1(KOMP)Wtsi>
- Vdr: Vdr<tm1Ska>/Vdr<tm1Ska> PMID:9241280; Vdr<em1(IMPC)Hmgu>/Vdr<em1(IMPC)Hmgu>
- Ndufa10: Ndufa10<tm1e.1(EUCOMM)Hmgu>/Ndufa10<+>
- Pax1: Pax1<un-i>/Pax1<un-i> PMID:16093716
- Cnot4 (CCR4-NOT transcription complex, subunit 4): Cnot4<tm1b(EUCOMM)Wtsi>/Cnot4<+>
- Mamld1: Mamld1<tm1.1(NCOM)Mfgc>/Mamld1<tm1.1(NCOM)Mfgc>
- Gzf1: Gzf1<em1(IMPC)Tcp>/Gzf1<em1(IMPC)Tcp>
- Tlk2: Tlk2<em1(IMPC)Bay>/Tlk2<+>
- Ghrhr: Ghrhr<lit>/Ghrhr<lit>; Ghrhr<tm1.1(KOMP)Vlcg>/Ghrhr<tm1.1(KOMP)Vlcg>
- Csf1 (colony stimulating factor 1 (macrophage)): Csf1<op>/Csf1<op> PMID:1262696; Csf1<tm1.2Sabw>/Csf1<tm1.2Sabw> PMID:21958845
- Itgb2: Itgb2<tm2Bay>/Itgb2<tm2Bay> PMID:16172402
- Rwdd1: Rwdd1<tm1b(KOMP)Wtsi>/Rwdd1<tm1b(KOMP)Wtsi>
- Dbx2: Dbx2<em1(IMPC)Bay>/Dbx2<em1(IMPC)Bay>
- Sik3: Sik3<tm1Htake>/Sik3<tm1Htake> PMID:22318228; Sik3<tm1a(EUCOMM)Hmgu>/Sik3<tm1a(EUCOMM)Hmgu>
- Rad1 (RAD1 checkpoint DNA exonuclease): Rad1<tm1b(KOMP)Wtsi>/Rad1<+>
- Atp8b1: Atp8b1<em1(IMPC)Tcp>/Atp8b1<em1(IMPC)Tcp>

Identifier: MP:0003795
Parent terms: is a abnormal skeleton morphology
Child terms with annotated genes: abnormal bone marrow cavity morphology (30); abnormal trabecular bone morphology (289); abnormal bone marrow morphology (50); abnormal compact bone morphology (175); decreased bone mass (96); abnormal osteoclast morphology (178); abnormal osteoblast morphology (136); osteosclerosis (15); increased bone mass (82); exostosis (8); abnormal bone mineral density (665); abnormal bone mineral content (709); abnormal bone volume (174); abnormal periosteum morphology (4); abnormal bone collagen fibril morphology (9); abnormal susceptibility to osteoporosis (5); osteophytes (3); abnormal osteocyte lacunocanalicular system morphology (18)
